Gene list: PMC8814143-41419 2022 4530 MOESM12 ESM.xlsx-up ZNF32 Vs Vector-Unnamed 1
Species: Homo sapiens
Database: Enrichr library Rummagene signatures
Study: PMC8814143
Set type: gene sets mined from supplementary tables of open-access papers
Resource: https://rummagene.com/

Labelled up (168):
GP9, TMBIM4, PPP2CB, FOXH1, PKP3, CDC123, IQCF5, WDR25, COPS8, PTPRE, SNX11, TUBA3D, CATSPERT, OR13G1, RRM1, PCDHB12, RNF130, ACSL1, IZUMO1, DDI1, CLXN, NAA16, ERN2, CXXC4, VWA7,
KDM4A, RAB24, PALLD, OR8B4, ANKRD13A, IFNA17, ST8SIA4, ITGA10, OR14L1, PCDHB11, SHISA9, RNASET2, MYOM2, EFEMP1, TNFRSF11B, FDX1, ATXN7L3B, IFNA6, IFNA16, ANKAR, TRMT9B, IFNA5, SNX17, BMP8B, TUBA3C,
SDE2, KLK1, LEPROTL1, ZNF146, CIZ1, PEX6, METTL3, COLEC10, CENPF, TPSAB1, EGR2, HSPA4, KSR1, OR6C6, FXYD6, PRPF31, IFNA4, SFRP4, LENEP, IFNA2, TFPT, MBD3L4, NOTCH2, KLHL3, IFNA1,
OR14A2, SP6, PDLIM3, VEPH1, VPS4A, SMAP2, DNM1, IFNA8, TACC1, NUDT5, SELENOS, DTX2, FAM110A, NANOS2, VAX1, IFNA10, MBD3L2B, SMPD1, MTRF1, MOSPD3, NPPA, FXYD6P3, CNR1, QTGAL, GNG11,
CFAP97, PAX6, CHRFAM7A, TTBK1, WARS1, THY1, MBD3L3, OARD1, HNRNPAB, OR14A16, PRPS1L1, BMP10, SCMH1, APOA1, PRELID1, DEFA5, PARVA, SULT1E1, IFNA7, SNCAIP, NHERF2, KBTBD11, IFNA21, AGBL4, BCL7B,
PAM, KRT7, PHACTR4, MBD3L2, SLC24A5, FOXQ1, ISM2, HIPK1, EFCAB7, ITGB3BP, ZNF607, PRKAR2A, USP21, WWC1, CHRNA7, IFNA13, IFNA14, PDE4D, SPECC1L, DIO2, RASA3, SEPHS2, CORO1A, TMEM63C, MMP10,
LHX9, DNPH1, MBD3L5, MTF2, NAF1, SLC25A26, LINGO2, GXYLT2, THG1L, BMP8A, LRRCC1, PCDHGB5, DOT1L, C1QL4, CEND1, ZNF691, SORBS2, TPSB2
